# GOBP_L_PROLINE_BIOSYNTHETIC_PROCESS

Organism: Mus musculus
Source: MSigDB 2026.2.Mm, GO biological process

L-proline biosynthetic process

Members (6):
- Noxred1 (NADP+ dependent oxidoreductase domain containing 1)
- Pycr1 (pyrroline-5-carboxylate reductase 1)
- Pycr2 (pyrroline-5-carboxylate reductase family, member 2)
- Oat (ornithine aminotransferase)
- Pycr3 (pyrroline-5-carboxylate reductase 3)
- Aldh18a1 (aldehyde dehydrogenase 18 family, member A1)

Exact source: GO:0055129
